regulation of interleukin-1 beta production (GO:0032651)
Homo sapiens, miEAA, GO Annotations indirect mature

microRNAs (140):
- hsa-miR-152-3p
- hsa-miR-1181
- hsa-miR-512-3p
- hsa-miR-208b-5p
- hsa-miR-515-3p
- hsa-miR-511-3p
- hsa-miR-744-5p
- hsa-miR-561-3p
- hsa-miR-367-5p
- hsa-miR-548ah-5p
- hsa-miR-9-5p
- hsa-miR-578
- hsa-miR-548x-5p
- hsa-miR-1193
- hsa-miR-3689d
- hsa-miR-8485
- hsa-miR-5684
- hsa-miR-526b-3p
- hsa-miR-378a-5p
- hsa-miR-4639-5p
- hsa-miR-34a-5p
- hsa-miR-6741-5p
- hsa-miR-1264
- hsa-miR-363-5p
- hsa-miR-6821-5p
- hsa-miR-6882-3p
- hsa-miR-1287-3p
- hsa-miR-876-3p
- hsa-miR-4466
- hsa-miR-190a-3p
- hsa-miR-1293
- hsa-miR-675-5p
- hsa-miR-548aj-5p
- hsa-miR-877-3p
- hsa-miR-4701-3p
- hsa-miR-4460
- hsa-miR-3609
- hsa-miR-577
- hsa-miR-6739-5p
- hsa-miR-6756-5p
- hsa-miR-607
- hsa-miR-4749-5p
- hsa-miR-6507-3p
- hsa-miR-6880-5p
- hsa-miR-3153
- hsa-miR-7853-5p
- hsa-miR-4536-5p
- hsa-miR-93-5p
- hsa-miR-6731-3p
- hsa-miR-17-5p
- hsa-miR-33b-3p
- hsa-miR-4517
- hsa-miR-5011-5p
- hsa-miR-649
- hsa-miR-3671
- hsa-miR-140-5p
- hsa-miR-4480
- hsa-miR-6778-3p
- hsa-miR-3659
- hsa-miR-526b-5p
- hsa-miR-148a-3p
- hsa-miR-141-5p
- hsa-miR-4483
- hsa-miR-105-5p
- hsa-miR-218-5p
- hsa-miR-30d-3p
- hsa-miR-4276
- hsa-miR-1229-3p
- hsa-miR-548g-5p
- hsa-miR-199a-5p
- hsa-miR-33a-5p
- hsa-miR-186-3p
- hsa-miR-8071
- hsa-miR-1262
- hsa-miR-2355-5p
- hsa-miR-615-3p
- hsa-miR-1245a
- hsa-miR-4706
- hsa-miR-4286
- hsa-miR-6736-5p
- hsa-miR-6718-5p
- hsa-miR-223-5p
- hsa-miR-640
- hsa-miR-486-5p
- hsa-let-7a-5p
- hsa-miR-5195-5p
- hsa-miR-6851-5p
- hsa-miR-6790-3p
- hsa-miR-323a-5p
- hsa-miR-6769a-3p
- hsa-miR-3943
- hsa-miR-30e-3p
- hsa-miR-106b-5p
- hsa-miR-4259
- hsa-miR-6745
- hsa-miR-6821-3p
- hsa-miR-519d-3p
- hsa-miR-335-3p
- hsa-miR-19a-3p
- hsa-miR-6777-3p
- hsa-miR-19b-3p
- hsa-miR-203b-5p
- hsa-miR-512-5p
- hsa-miR-1277-5p
- hsa-miR-4744
- hsa-miR-1251-5p
- hsa-miR-20a-5p
- hsa-miR-20b-5p
- hsa-miR-431-5p
- hsa-miR-122-5p
- hsa-miR-106a-5p
- hsa-miR-4509
- hsa-miR-548aw
- hsa-miR-1-3p
- hsa-miR-6843-3p
- hsa-miR-27b-5p
- hsa-miR-6766-5p
- hsa-miR-208a-5p
- hsa-miR-335-5p
- hsa-miR-4796-3p
- hsa-miR-556-5p
- hsa-miR-6733-5p
- hsa-miR-1468-3p
- hsa-miR-22-3p
- hsa-miR-548f-5p
- hsa-miR-6848-3p
- hsa-miR-4323
- hsa-miR-6783-5p
- hsa-miR-519e-3p
- hsa-miR-1976
- hsa-miR-3165
- hsa-miR-148b-3p
- hsa-miR-150-5p
- hsa-miR-30a-3p
- hsa-miR-21-5p
- hsa-miR-320a-3p
- hsa-miR-7847-3p
- hsa-miR-100-5p
- hsa-miR-497-3p
- hsa-let-7c-3p
